Isolated growth hormone deficiency type 3
Homo sapiens, Enrichr library Rare Diseases AutoRIF Gene Lists

Set type: genes associated with a disease
Resource: https://amp.pharm.mssm.edu/geneshot/

Genes (114):
ACVR1 ADA AIRE AQP7 ARFGEF2 ARPC5 ARPC5L ATF6 BCR BMP2 BMPR1A BMPR1B BOLL C3 CA1 CASP3 CASP7 CHD7 CLCNKB CNP COL2A1 CSE1L CYP17A1 CYP19A1 DDX27
DMAP1 DNMT1 DNMT3A EGFR ELK1 FGD1 FGF23 FGF8 FGFR1 FOS FSHB GAA GAN GH1 GHR GHRH GHRHR GHSR GLP2R GNAS GNRH1 GNRHR GPR101 HESX1 HGH1
IFT172 IGF1 IGF1R IGF2 IGFALS IGFBP3 IGHD IHH ITGBL1 KCNB1 KISS1 KISS1R LAT2 LHX3 LHX4 LOX MC2R MEN1 NPR2 OTX2 PGC PHKA2 PI3 PITX1 POMC
POU1F1 PREPL PRL PROK2 PROKR2 PROP1 PTGIS PTH PTPRS RAB3A RNPC3 RRAS SHOX SLC12A3 SLC16A2 SLC2A1 SLC2A4 SLC3A1 SLC7A8 SMPD1 SMPD3 SOCS2 SOX2 SOX3 SPCS2
SRC SRSF2 STAT3 STAT5B STX16 TAC3 TACR3 TDRD6 TRH TRPV5 VDR XBP1 XYLT1 ZNFX1
